Organism: Mus musculus
Source: Alliance of Genome Resources disease annotations
Evidence codes: IEA electronic annotation

Associated genes (6):
- Cat (catalase): marker via orthology, IEA based on CAT (Hsa)
- Ctss (cathepsin S): marker via orthology, IEA based on CTSS (Hsa)
- H2-Ab1 (histocompatibility 2, class II antigen A, beta 1): implicated via orthology, IEA based on HLA-DQB1 (Hsa)
- Hspa1b (heat shock protein family A (Hsp70) member 1B): implicated via orthology, IEA based on HSPA1B (Hsa)
- Hspa1l (heat shock protein 1-like): implicated via orthology, IEA based on HSPA1L (Hsa)
- Il17f (interleukin 17F): implicated via orthology, IEA based on IL17F (Hsa)

Further genes annotated to more specific terms (33):
Arg1, Arpc2, Btnl2, C3, Ccl7, Ccr5, Cd36, Chia1, Chit1, Csf2, Ctla4, Cyp2e1, Egr1, Eln, Ephx1, Gstm1, Gstm2, Gstm3, Gstm6, Hmox1, Hnrnpa3, Ift88, Il1rn, Kif3a, Marco,
Mmp13, Nos2, Prkcb, Rtel1, Tert, Tgfb1, Tnc, Tnf

Disease: pneumoconiosis
An interstitial lung disease that is caused by the inhalation of dust.
Identifier: DOID:10316
Synonyms: pneumoconioses
Parent terms: is a interstitial lung disease; is a Lung Injury; is a Occupational Diseases
Child terms with annotated genes: asbestosis (9); berylliosis (4); silicosis (24)
